basaloid squamous cell carcinoma
Caenorhabditis elegans, Alliance of Genome Resources disease annotations

A squamous cell carcinoma that has a solid, closely packed growth of cells with hyperchromatic nuclei, scant cytoplasm, small cystic spaces, and foci of necrosis. It has overlying squamous dysplasia, rare foci of overt keratinization, and/or coexistent keratinizing squamous cell carcinoma.

Identifier: DOID:5522
Synonyms: Basaloid carcinoma
Parent terms: is a squamous cell carcinoma; is a basal cell carcinoma
Evidence codes: IEA electronic annotation

Associated genes (2):
- ptc-1 (Protein patched homolog 1;SSD domain-containing protein): implicated via orthology, IEA based on PTCH1 (Hsa)
- ptc-3 (Protein patched homolog 3): implicated via orthology, IEA based on PTCH1 (Hsa)
